RNF126 (Homo sapiens): relations recorded in curated interaction databases

RNF126 interacts with ABCB6 (BioGRID) [PMID 26186194]; ABCG2 (BioGRID) [PMID 32645369]; AGL (BioGRID) [PMID 26508657]; AICDA (BioGRID) [PMID 23277564]; AP2A2 (BioGRID) [PMID 26508657]; APOD (IntAct/BioGRID) [PMID 26186194, 28514442, 33961781]; ATP2A2 (BioGRID) [PMID 26508657]; ATXN3 (BioGRID) [PMID 30455355]; BAG6 (IntAct/BioGRID/HPRD) [PMID 14667819, 24981174, 25416956, 26186194, 26496610, 26508657 and 8 more]; BBS1 (IntAct/BioGRID) [PMID 27173435]; BCAT1 (BioGRID) [PMID 33961781]; BLTP2 (IntAct/BioGRID) [PMID 26186194, 28514442, 33961781]; BRD4 (BioGRID) [PMID 32416067]; C6orf136 (BioGRID) [PMID 33961781]; CAPN15 (IntAct/BioGRID) [PMID 26186194, 28514442, 33961781]; CASTOR3P (BioGRID) [PMID 33961781]; CDKN1A (BioGRID) [PMID 23026136, 33149608]; CENPP (BioGRID) [PMID 32296183]; CHFR (BioGRID) [PMID 34388456]; COPA (BioGRID) [PMID 26508657]; COPB1 (BioGRID) [PMID 26508657]; COPB2 (BioGRID) [PMID 26508657]; COPG1 (BioGRID) [PMID 26508657]; CRYM (IntAct/BioGRID) [PMID 26186194, 28514442, 33961781]; CSNK2B (IntAct/BioGRID) [PMID 21900206].
RNF126 interacts with CUL3 (BioGRID) [PMID 35563538]; DEPTOR (BioGRID) [PMID 35216969]; DIS3 (BioGRID) [PMID 26508657]; E2F1 (BioGRID) [PMID 26234677]; EEF1AKMT3 (BioGRID) [PMID 23349634]; EGFR (BioGRID) [PMID 23418353]; EGLN3 (BioGRID) [PMID 26972000]; EIF3A (BioGRID) [PMID 26508657]; EIF4G2 (BioGRID) [PMID 26508657]; ENG (IntAct/BioGRID) [PMID 31540324]; EPRS1 (BioGRID) [PMID 26508657]; FAF1 (BioGRID) [PMID 28443643]; FAF2 (IntAct/BioGRID) [PMID 18775313]; FXN (BioGRID) [PMID 28228265]; G0S2 (BioGRID) [PMID 31371451]; GDE1 (BioGRID) [PMID 33961781]; GET3 (BioGRID) [PMID 26186194, 33961781]; GET4 (IntAct/BioGRID) [PMID 26186194, 28514442, 33961781, 35271311]; GFPT1 (BioGRID) [PMID 26508657]; HMGCL (IntAct/BioGRID) [PMID 21900206]; IARS2 (BioGRID) [PMID 26508657]; IMMT (BioGRID) [PMID 26508657]; IRS4 (BioGRID) [PMID 26508657]; KLHL42 (IntAct/BioGRID) [PMID 26186194, 28514442, 33961781]; LARP4 (BioGRID) [PMID 26508657].
RNF126 interacts with LMBR1L (BioGRID) [PMID 31073040]; LRWD1 (IntAct/BioGRID) [PMID 26186194, 28514442, 33961781]; MAP3K1 (BioGRID) [PMID 25260751]; MAP3K3 (IntAct) [PMID 14743216]; MAPK6 (IntAct/BioGRID) [PMID 26972000]; MCM2 (BioGRID) [PMID 26508657]; MCM4 (BioGRID) [PMID 26508657]; MDM2 (IntAct/BioGRID) [PMID 22493164]; MIEN1 (BioGRID) [PMID 32296183]; MINDY1 (IntAct/BioGRID) [PMID 26186194, 28514442, 33961781]; MSH2 (BioGRID) [PMID 26508657]; MSH6 (BioGRID) [PMID 26508657]; MTOR (BioGRID) [PMID 32131492]; MTREX (BioGRID) [PMID 26508657]; MYO6 (BioGRID) [PMID 26508657]; NAA15 (BioGRID) [PMID 26508657]; NUDT3 (IntAct/BioGRID) [PMID 21900206]; NUP93 (BioGRID) [PMID 26508657]; OTUB1 (BioGRID) [PMID 23105109, 34643674]; OTUB2 (BioGRID) [PMID 23105109]; PARP1 (BioGRID) [PMID 34388456]; PFKP (BioGRID) [PMID 26508657]; PJA1 (BioGRID) [PMID 26186194]; PLEKHA4 (BioGRID) [PMID 31091453]; PLK1 (IntAct/BioGRID) [PMID 21900206].
RNF126 interacts with POLD1 (BioGRID) [PMID 26508657]; PSMB2 (BioGRID) [PMID 32723828]; PSMF1 (BioGRID/HPRD) [PMID 16189514]; PTEN (BioGRID) [PMID 33664240]; QARS1 (BioGRID) [PMID 26508657]; RAD50 (BioGRID) [PMID 26508657]; RBX1 (IntAct/BioGRID) [PMID 22493164]; RNF168 (BioGRID) [PMID 30529286]; RNF20 (BioGRID) [PMID 26508657]; RNF43 (BioGRID) [PMID 35676246]; RNF8 (BioGRID) [PMID 30529286]; RRM1 (BioGRID) [PMID 26508657]; SART3 (BioGRID) [PMID 26508657]; SCAMP3 (BioGRID) [PMID 23418353]; SCN1B (BioGRID) [PMID 33961781]; SEM1 (IntAct/BioGRID) [PMID 24811749]; SFN (BioGRID) [PMID 34563636]; SKP2 (IntAct/BioGRID) [PMID 26186194, 28514442, 33961781]; SLC25A16 (IntAct/BioGRID) [PMID 26186194, 28514442, 33961781]; SLC25A5 (BioGRID) [PMID 26508657]; SMC1A (BioGRID) [PMID 26508657]; SMC3 (BioGRID) [PMID 26508657]; SNUPN (IntAct/BioGRID) [PMID 21900206]; TARDBP (BioGRID) [PMID 35542047]; TAX1BP1 (IntAct/BioGRID) [PMID 26186194, 28514442, 33961781].
RNF126 interacts with TP53 (BioGRID) [PMID 33149608]; TRAF3 (BioGRID) [PMID 34643674]; TRAF6 (IntAct) [PMID 14743216]; TRIM11 (IntAct/BioGRID) [PMID 22493164]; TRIM23 (IntAct/BioGRID) [PMID 22493164]; TRIM26 (IntAct/BioGRID) [PMID 22493164]; TRIM52 (IntAct/BioGRID) [PMID 22493164]; TSG101 (IntAct/BioGRID) [PMID 19549727]; TSPYL6 (IntAct/BioGRID) [PMID 28514442, 33961781]; UBA1 (IntAct) [PMID 25260751]; UBB (IntAct/BioGRID) [PMID 26186194, 28514442, 33961781]; UBC (BioGRID) [PMID 16196087, 22992278, 29167269]; UBE2D1 (IntAct/BioGRID/HPRD) [PMID 16189514, 19549727, 25416956, 31515488, 32296183, 34643674]; UBE2D2 (IntAct/BioGRID) [PMID 19549727, 22992278, 23277564, 23418353, 29643511, 32296183 and 3 more]; UBE2D3 (IntAct/BioGRID/HPRD) [PMID 16189514, 19549727, 23277564, 31515488, 32296183]; UBE2D4 (IntAct/BioGRID/HPRD) [PMID 16189514, 19549727, 32296183]; UBE2E2 (BioGRID) [PMID 32296183]; UBE2E3 (BioGRID) [PMID 32296183]; UBE2K (BioGRID) [PMID 22992278]; UBE2N (IntAct/BioGRID) [PMID 23418353, 25260751]; UBE2V1 (IntAct) [PMID 25260751]; UBL3 (BioGRID) [PMID 32296183]; UBL4A (BioGRID) [PMID 23246001, 27193484]; UBL4B (BioGRID) [PMID 33961781]; UBQLN2 (BioGRID) [PMID 30442662].
RNF126 interacts with UBXN1 (BioGRID) [PMID 29685906]; USP15 (BioGRID) [PMID 23105109]; USP2 (BioGRID) [PMID 23105109]; USP7 (BioGRID) [PMID 26508657]; VCP (BioGRID) [PMID 23383273]; WRAP73 (BioGRID) [PMID 26186194]; XPOT (BioGRID) [PMID 26508657]; XRCC5 (BioGRID) [PMID 27895153]; XRCC6 (BioGRID) [PMID 27895153].